phospholipid-hydroperoxide glutathione peroxidase activity
Canis lupus familiaris, Gene Ontology annotations

Catalysis of the reaction: a hydroperoxy polyunsaturated fatty acid + 2 glutathione = a hydroxy polyunsaturated fatty acid + glutathione disulfide + H2O.

Identifier: GO:0047066
Parent terms: is a peroxidase activity
Aspect: molecular function
Evidence codes: IBA biological aspect of ancestor; IEA electronic annotation

Genes annotated directly (4):
- GPX2 (glutathione peroxidase 2): enables, IEA
- GPX4 (glutathione peroxidase 4): enables, IEA; IBA
- GPX1 (glutathione peroxidase 1): enables, IEA
- PTGES (prostaglandin E synthase): enables, IEA
